Organism: Homo sapiens
Source: Probes & Drugs

Targets (11):
- ESRRA (estrogen related receptor alpha): modulator
- PGR (progesterone receptor): biochemical pActivity 6.67
- KCNH2 (potassium voltage-gated channel subfamily H member 2): biochemical pActivity 4.76
- HIF1A (hypoxia inducible factor 1 subunit alpha): biochemical pActivity 8.89
- ANXA1 (annexin A1): agonist
- NPSR1 (neuropeptide S receptor 1): biochemical pActivity 5.4
- NR3C1 (nuclear receptor subfamily 3 group C member 1): agonist; biochemical pActivity 7.8; drug target
- CNR1 (cannabinoid receptor 1): biochemical pActivity 5.37
- RORC (RAR related orphan receptor C): biochemical pActivity 5.05
- ESRRG (estrogen related receptor gamma): modulator
- ESRRB (estrogen related receptor beta): modulator

Compound: AMCINONIDE
